GO term: paraxial mesodermal cell fate commitment
Species: Rattus norvegicus
Database: Gene Ontology annotations
Description: The process in which a cell becomes committed to become a paraxial mesoderm cell.
Identifier: GO:0048343
Parent terms: is a mesodermal cell fate commitment; part of paraxial mesodermal cell differentiation
Aspect: biological process
Evidence codes: ISO sequence orthology

Genes annotated directly (2):
- Wnt3a (Wnt family member 3A): acts upstream of or within, ISO
- Foxc2 (forkhead box C2): acts upstream of or within, ISO
